Xanthomonas euvesicatoria pv. viticola LMG 965: curated Gene Ontology annotations
Source: UniProt-GOA
Evidence codes: EXP inferred from experiment

(R)-2-hydroxyglutarate dehydrogenase activity (molecular function, GO:0051990)
- XVT_549 (D-2-hydroxyglutarate dehydrogenase): enables, EXP PMID:34555022
